# mmu-miR-5616-5p

Organism: Mus musculus
Source: DIANA-TarBase v9

Targets supported by HITS-CLIP (5):
Ccn1, Kmt2c, Pigm, Epas1, Supt6
